Gene set: fatty acid elongation, monounsaturated fatty acid (GO:0034625)
Species: Danio rerio
Database: FishEnrichr library GO Biological Process 2018
Set type: genes annotated to a Gene Ontology biological process

Genes (12):
- elovl6l (ELOVL family member 6, elongation of long chain fatty acids like)
- elovl8a (ELOVL fatty acid elongase 8a)
- elovl4b (ELOVL fatty acid elongase 4b)
- elovl7a (ELOVL fatty acid elongase 7a)
- elovl1b (ELOVL fatty acid elongase 1b)
- elovl1a (ELOVL fatty acid elongase 1a)
- elovl6 (ELOVL fatty acid elongase 6)
- elovl4a (ELOVL fatty acid elongase 4a)
- elovl8b (ELOVL fatty acid elongase 8b)
- elovl7b (ELOVL fatty acid elongase 7b)
- elovl5 (ELOVL fatty acid elongase 5)
- elovl2 (ELOVL fatty acid elongase 2)
